# mel-28 (Protein mel-28)

Organism: Caenorhabditis elegans
Source: GTRD 18.06
Method: at least one ChIP-seq meta-cluster of the factor in the promoter, -1000 to +100 bp from the transcription start site

Bound genes (12):
ZK994.t2, pck-2, Y55F3AR.2, F44E5.5, tasp-1, ZK994.7, cct-8, K01G5.10, T03F7.14, rpl-3, F44E5.4, T03F7.8
